PD229751
Homo sapiens, Probes & Drugs

Targets (7):
- FFP: biochemical pActivity 4.05
- MITF (melanocyte inducing transcription factor): cellular pActivity 5.64
- HTT (huntingtin): biochemical pActivity 4.45
- MEN1 (menin 1): biochemical pActivity 4.65
- KMT2A (lysine methyltransferase 2A): biochemical pActivity 4.65
- MAPT (microtubule associated protein tau): biochemical pActivity 4.6
- RORC (RAR related orphan receptor C): biochemical pActivity 6.0
